# Parietal Epithelial cell - Kidney

Organism: Homo sapiens
Source: Enrichr library HuBMAP ASCTplusB augmented 2022
Set type: marker genes of a cell type
Resource: https://hubmapconsortium.github.io/ccf-asct-reporter/

Genes (102):
CYYR1, SLAMF8, TMEM106A, ADGRL4, SLCO2B1, UGT2B7, GBP1, AGT, ITGB6, OAS1, ACSL5, NR1H4, PLA2R1, SPNS3, ADGRG1, GASK1B, PKHD1, DDO, AKR1C3, ADIRF, SYNPO2, C1S, CCDC198, VEPH1, KCNJ16,
CAVIN2, KL, TM4SF18, FXYD2, THY1, UBA7, CD74, SLC17A1, CFH, CX3CL1, MMP7, TINAG, CLDN1, TM4SF1, BHMT2, PSMB8, SOD3, CRYAB, S100A6, HNMT, ACSM5, TSPAN1, SLC2A9, FGF1, RARRES2,
STK32B, HNF1B, RTP4, ZFP3, CFI, PAX8, CLDN2, CASP1, ANPEP, PDZK1IP1, DENND2D, TLR4, CDH16, CDH6, CPQ, GBP3, SEMA5A, CRB2, ARHGDIB, VCAM1, DCN, IL1R1, HGD, SNRPN, SLC17A3,
UGT1A6, ME3, PLA1A, TINAGL1, ALDH1A1, HKDC1, ATP6V0A4, TCEA3, IFI44, SLC3A1, UGT2A3, ZBTB20, TFEC, PLAAT4, MT1E, TNFSF10, APOL3, SAMD9L, SYNPO, RNLS, SPP1, SERPINA1, TNFRSF11B, SGK2, NUDT16L2P,
ARSD, TNS1
